# kinetochore organization

Organism: Saccharomyces cerevisiae S288C
Source: Gene Ontology annotations
Aspect: biological process
Evidence codes: IBA biological aspect of ancestor; IDA direct assay; IMP mutant phenotype

A process that is carried out at the cellular level which results in the assembly, arrangement of constituent parts, or disassembly of the kinetochore, a multisubunit complex that is located at the centromeric region of DNA and provides an attachment point for the spindle microtubules.

Genes annotated directly (2):
- NUF2 (kinetochore-associated Ndc80 complex subunit NUF2): involved in, IBA
- SGO1 (Sgo1p): involved in, IDA PMID:22365852; IMP PMID:22365852

Further genes annotated to more specific terms (21):
ARP4, CBF2, CEP3, CHL4, CSE4, CTF13, HHT1, HHT2, KRE28, MCM21, MHF2, MIF2, MTW1, SCM3, SFH1, SGT1, SKP1, SPC105, STH1, TOP2, YTA7

Identifier: GO:0051383
Synonyms: kinetochore organisation
Parent terms: is a chromosome organization
Child terms with annotated genes: kinetochore assembly (21)
